GO term: galactonate dehydratase activity
Species: Escherichia coli K-12
Database: Gene Ontology annotations
Description: Catalysis of the reaction: D-galactonate = 2-dehydro-3-deoxy-D-galactonate + H2O.
Identifier: GO:0008869
Parent terms: is a hydro-lyase activity
Aspect: molecular function
Evidence codes: IEA electronic annotation

Genes annotated directly (1):
- dgoD (D-galactonate dehydratase): enables, IEA
